# Contracture of tendo achilles

Organism: Homo sapiens
Source: Enrichr library DisGeNET
Set type: genes associated with a disease
Resource: https://www.disgenet.org

Genes (15):
- ABHD12 (abhydrolase domain containing 12, lysophospholipase)
- ACTA1 (actin alpha 1, skeletal muscle)
- ALS2 (alsin Rho guanine nucleotide exchange factor ALS2)
- ANO5 (anoctamin 5)
- BICD2 (BICD cargo adaptor 2)
- COL6A2 (collagen type VI alpha 2 chain)
- EMD (emerin)
- FKRP (fukutin related protein)
- GJB1 (gap junction protein beta 1)
- HRAS (HRas proto-oncogene, GTPase)
- KY (kyphoscoliosis peptidase)
- LARGE1 (LARGE xylosyl- and glucuronyltransferase 1)
- LMNA (lamin A/C)
- MYOT (myotilin)
- OPA1 (OPA1 mitochondrial dynamin like GTPase)
